microRNA: mmu-miR-5709-5p
Species: Mus musculus
Database: DIANA-TarBase v9

Targets supported by HITS-CLIP (1):
- Ccny (cyclin Y)
